Phakomatosis Pigmentovascularis
Homo sapiens, Enrichr library GeDiPNet 2023

Set type: genes associated with a disease
Resource: http://gedipnet.bicnirrh.res.in/

Genes (40):
- H19 (H19 imprinted maternally expressed transcript)
- IGF2 (insulin like growth factor 2)
- RAD51 (RAD51 recombinase)
- RHOBTB2 (Rho related BTB domain containing 2)
- KLHL7 (kelch like family member 7)
- BAZ1B (bromodomain adjacent to zinc finger domain 1B)
- PIK3CA (phosphatidylinositol-4,5-bisphosphate 3-kinase catalytic subunit alpha)
- TSC2 (TSC complex subunit 2)
- TBL2 (transducin beta like 2)
- TSC1 (TSC complex subunit 1)
- NXN (nucleoredoxin)
- RASA1 (RAS p21 protein activator 1)
- GTF2I (general transcription factor IIi)
- RAF1 (Raf-1 proto-oncogene, serine/threonine kinase)
- FGFR1 (fibroblast growth factor receptor 1)
- LTBP2 (latent transforming growth factor beta binding protein 2)
- NEK9 (NIMA related kinase 9)
- ROR2 (ROR family WNT receptor 2)
- TFAP2A (transcription factor AP-2 alpha)
- CDKN1C (cyclin dependent kinase inhibitor 1C)
- GNA11 (G protein subunit alpha 11)
- KRAS (KRas proto-oncogene, GTPase)
- MIPEP (mitochondrial intermediate peptidase)
- ASXL2 (ASXL transcriptional regulator 2)
- MYOC (myocilin)
- GTF2IRD1 (GTF2I repeat domain containing 1)
- GNAQ (G protein subunit alpha q)
- CLIP2 (CAP-Gly domain containing linker protein 2)
- WNT5A (Wnt family member 5A)
- LIMK1 (LIM domain kinase 1)
- ELN (elastin)
- DVL1 (dishevelled segment polarity protein 1)
- ASXL1 (ASXL transcriptional regulator 1)
- TEK (TEK receptor tyrosine kinase)
- H19-ICR
- KCNQ1 (potassium voltage-gated channel subfamily Q member 1)
- DVL3 (dishevelled segment polarity protein 3)
- CYP1B1 (cytochrome P450 family 1 subfamily B member 1)
- KCNQ1OT1 (KCNQ1 opposite strand/antisense transcript 1)
- RFC2 (replication factor C subunit 2)
